# PHF20 (PHD finger protein 20)

Organism: Homo sapiens
Source: ChEA3 tissue library, colon
Content: genes co-expressed with the factor in samples of this tissue

Co-expressed genes (300):
HPS3, SENP1, ZNF30, BBX, UVRAG, MTR, PEX3, NDE1, FTLP15, CFAP97, CHD6, PIH1D2, DIMT1, ZNF214, RBPJP6, HDAC8, AADACL3, RBL1, SUB1P1, CHM, RLIM, CAMLG, PPIAP13, RP11-201K10.3, UBXN7,
MEP1AP4, CEP57, GRIP1, RPL5P4, AEBP2, RECQL, PDS5B, PRKD3, ATRX, CWF19L2, RAB29, NANP, CIAO2AP2, ZMYM5, ZFX, ZNF148, WDR36, IPMKP1, FKBP4P6, ZBTB35, POLR3B, IGSF11, FAM76B, CTC-493P15.2, AKAP11,
RSF1, TATDN3, AC009948.7, GID4, BMPR1AP1, DUX4, PAPOLG, ACTR8, FGFR1OP2, UBA2, SMARCA5, OR7E59P, ERGIC2, RP11-325P15.2, OR2AT1P, RPL17P43, TIGD4, ATP1B3P1, RP11-20O24.4, ATF7IP, RP11-780M14.1, GOLGA6L7, DENND4A, RP11-1110J8.1, RPL31P58,
RP11-293A21.2, RP4-641G12.4, CCDC88A, FAM217B, PLEKHA8P1, AASS, CCT4P2, PIK3C2A, RPL12P6, AC018880.1, SP4, RP11-744H18.1, IFT80, CH17-128G5.1, ANO6, RP11-347H15.5, FNIP1, CTD-2557P19.4, B3GALNT2, AC012354.8, SNRPGP10, GPRASP2, RPS24P17, MYCBP2, ZNF280C,
PRELID3BP5, NPM1P17, TBK1, TUBAP1, RPAP3, RP11-351I21.6, ENOX2, WDR88, OR56A4, AC068538.2, TAS2R5, AC144838.3, SMARCAL1, KRABD4, RP11-451O13.1, HNRNPA1P1, SEC11B, RMP64, CFAP36, FNDC9, FSCB, RP11-582E3.4, ZNF859P, RP13-13A3.1, TUBB8P10,
ZNF138, CYP2T3P, WBP1LP1, DAP3P1, RAB33B, RP1-102G20.4, AC009541.1, RP11-140I16.2, AL161905.1, OR10B1P, ZNF627, FMO6P, CTD-2528L19.3, CIR1P1, RP11-101E19.8, PKMP1, GABRG1, RP11-552J9.9, OR4N5, SPO11, DEFB123, SLC19A2, C1QBPP1, OR4K15, RP11-960H2.1,
RPS15AP24, DEFA9P, RP3-340B19.2, GTPBP10, MAN1A2P1, TMEFF2, DSTYK, AC019185.2, RP11-145A3.4, OR4P1P, MICOS10P2, RRP15, CSNK1A1P3, NEK2P4, AC013467.1, FTLP19, AC136352.2, SRIP3, GRAMD4P7, POLR1F, BOLA3P2, KIAA1143, BTF3L4, BLTP3B, HSPE1P2,
RNMT, RP11-583F24.5, TGIF2, RP11-262D11.2, OR4A21P, MBTPS2, AC092638.1, RICTOR, RP11-56M3.1, RP11-231I13.2, KLKP1, BRAF, NPAP1P4, TPT1P1, CCDC59, PARD6A, OR6K1P, RP4-801G22.2, NEMP1, KHDC1P1, KIF2A, TAF2, RP11-27M5.1, COPS2, OR2T33,
RP11-521A24.1, COX5BP6, PLCB1, RP4-725G10.3, TCFL5, LRRC34, NHLRC1, AC007790.4, RP11-248J23.7, RP11-294C11.8, CTC-523E23.10, MOB1B, REST, CNGB3, KRT35, RP11-90D4.4, TRBV11-3, MLLT10, BACH1, SERPINH1P1, CEP57L1, SFTPC, HPS5, AC092646.1, RC3H2,
RP11-553E24.1, CLASP1, FHP1, MPHOSPH9, UBR1, RPS20P21, TUBD1, AK4P6, SLC39A10, TTC3P1, JADE3, BARD1, MIOXP1, CBX3P2, RO60, WDR41, DZIP3, UBQLN3, RP11-104C4.6, RP11-19G24.1, RP11-6K23.1, NAP1L1, RP11-486O13.5, SAMD8, METTL4,
RP11-312J18.5, USP32, MCM8, RPS3AP4, PRPF38AP1, AC016734.2, VEZF1, PREPL, GABPB1, HMGN2P7, IGHV1OR15-6, RPS12P26, CH17-60O17.4, DASS-161H22.6, WFDC6, WDR19, RP11-374M1.10, FAM186B, SRFBP1, ABCG4, FAM216A, C3orf49, RNF169, MSANTD4, HMGB1P41,
ALS2, ZNF603P, DYNC2H1, BRMS1L, TRDMT1, HYAL3, UTP6, STRN3, RCBTB1, SMAD5, WASHC4, RP11-211N8.6, NMD3, AC007389.2, FTLP8, CEP250, FO538757.2, BORA, ERC1, OR7E55P, RP4-796I17.5, KCTD20, AP000705.8, AL138479.3, TRBV11-1
